positive regulation of neuroblast proliferation
Homo sapiens, Harmonizome dataset GO Biological Process Annotations 2015

Any process that activates or increases the rate of neuroblast proliferation. (Gene Ontology, GO_0002052)

Link: http://amigo.geneontology.org/amigo/term/GO:0002052
Set type: biological process

Genes (20):
ASPM, CTNNB1, DCT, DISC1, DMRTA2, DRD2, FZD3, GLI3, HIF1A, NOTCH1, OTP, PAX6, SHH, SMARCD3, SMO, SOX10, SOX2, VEGFA, VEGFC, ZNF335
